Compound: IBUPROFEN PICONOL
Species: Homo sapiens
Database: Probes & Drugs

Targets (4):
- PGR (progesterone receptor): biochemical pActivity 4.72
- PTGS1 (prostaglandin-endoperoxide synthase 1): biochemical pActivity 4.97
- SLC6A2 (solute carrier family 6 member 2): biochemical pActivity 4.66
- ADORA3 (adenosine A3 receptor): biochemical pActivity 4.8
